# ZBTB33 (zinc finger and BTB domain containing 33)

Organism: Homo sapiens
Source: ChEA3, GTEx co-expression library
Content: the 300 genes whose expression follows the factor's most closely across GTEx samples

Co-expressed genes (300):
TMEM68, TET3, ZNF430, MAPK6, BCL2L10, LEO1, SELENOI, NRAS, KICS2, ZNF770, ABI1, RCC2, AMMECR1, ZNF675, KDM2B, AFTPH, FBXO28, ZUP1, VHL, NDFIP2, ZNF138, MREG, SGPP2, CDCA4, SRD5A1,
MTMR1, ZBTB11, PMS2, GM2A, PDIK1L, ZNF726, SCMH1, MGME1, EXPH5, SDR42E1, TP63, IPPK, DGUOK-AS1, HMGCR, SLC35F2, PMAIP1, DSC3, TUT7, TMEM154, IL36R, SLC39A13, RAB14, PTBP3, RHNO1, GTF3C4,
TP73, TFAP2C, TFAP2A, FRRS1, ZNF750, TLCD3A, PDS5A, ETV3, RRAS, MXRA7, ITPR2, SACK1B, CZIB, PERP, CAPNS2, CCDC137, PPP1R12C, RLIG1, PALB2, CCNF, TLCD1, ELOVL4, CRYBG1, IRF6, TMEM254,
ITGA7, RAB38, NECTIN4, ZNF296, GALNT1, LIMS2, GSK3B, RBBP5, TEC, FAABTP, PAICS, FBXO48, LINC00640, MCUR1, ZNF749, SIKE1, HIVEP3, DLK2, DSP, ARL8B, PLEKHF2, BRI3BP, ADK, CENPP, LCORL,
KDM4A, ARHGEF17, TEAD2, PPAT, BNIPL, RTL10, MUS81, MACC1, TRIM29, IL20RB, SERPINB5, CRKL, DMWD, CAPZA1, ATP7A, TCF20, TNFSF12, LRBA, RAPGEFL1, TMEM33, RAB9A, TINCR, ACVR1B, PSMG3, GPR87,
WNT7B, ZBTB24, ADGRF4, TUFT1, YTHDF2, KANK2, EFNA3, SERPINB6, SLC39A9, VAV3, COX10-DT, IKZF2, BCL11A, EFNA4, NUP50, NIPAL1, GPD2, SLC61A1, KLC3, EDEM1, SDC1, METTL8, PKP1, ILK, FBXW7,
WNT3, SERBP1, DMPK, DIP2B, OTULIN, STARD5, INIP, TM9SF4, SACK1C, CARD14, SF3B3, COL17A1, MYCL, MAP3K1, SORBS3, SLX4IP, POU2F3, ZBED4, KLF5, BCL11B, JUP, BICD2, RAB11A, RBPMS, JAM3,
GRHL1, GATA3, CAMSAP3, DAPP1, GJB3, SOX21-AS1, ARF6, PKIG, CDC42BPG, TGM5, IFNLR1, CD82, DSG1, PGLYRP3, GNAI3, FIGNL1, FOXN1, CERS3, POF1B, ZNF681, RNF111, SMIM10, SACK1G, SELENOM, CEPT1,
BLOC1S2, SOX21, LTBP3, RDH12, PPP1R12B, GJB5, RHOV, KLK7, UBE2K, CAVIN3, SPTSSB, ESRP1, KRT80, SET, MPZL3, PI4K2B, NFE2L3, GRHL2, PRPF19, DKC1, ZNF317, TMEM45A, GLTP, RORA, GCSAM,
KRT1, ADGRF2P, ARAP2, QSER1, PARD6G, PKP3, CTF1, AGPAT1, BMAL2, LTB4R2, SLC39A2, PIGN, GAN, DSC1, CD1A, RELCH, CLDN1, VANGL2, ZBTB6, CXADR, SLC31A1, KRT10, RNF39, ARL6IP6, GFOD3P,
RAB27B, EPHX3, NIPAL4, ABCA12, CLEC2A, CEP112, SBSN, CTNNBIP1, DEGS1, SLC12A9-AS1, DUSP11, TFAP4, FGFR3, TIFA, ZNF385A, ANKRD35, KLK11, DR1, DEGS2, ZC3H15, HOPX, NECTIN1, HLA-DQB2, PLEKHN1, RMI2,
SDR9C7, IL20RA, LRRC8E, EVPL, TTC28, INCENP, CACNA1C, ALDH3B2, PRR14L, LZTS2, KLRF2, HSPG2, ZNF416, MSRB3, MAF1, LAD1, CDS1, TRIM35, TGFB1I1, CWH43, ATAD5, PGLYRP4, FERMT2, RALBP1, SERPINB7
